Systemic lupus erythematosus and Systemic sclerosis
Homo sapiens, Harmonizome dataset GWAS Catalog SNP-Phenotype Associations

Link: https://www.ebi.ac.uk/gwas/search?query=Systemic lupus erythematosus and Systemic sclerosis
Set type: phenotype
Association: gene-phenotype associations by manual GWAS curation
Measurement: genetic association by data aggregation from genome-wide association and other genetic association studies

Genes (14):
- STAT4 (signal transducer and activator of transcription 4)
- PXK (PX domain containing serine/threonine kinase like)
- ITGAM (integrin subunit alpha M)
- KIAA0319L (KIAA0319 like)
- TNIP1 (TNFAIP3 interacting protein 1)
- JAZF1 (JAZF zinc finger 1)
- SAMD9L (sterile alpha motif domain containing 9 like)
- ANKS1A (ankyrin repeat and sterile alpha motif domain containing 1A)
- LOC100506023
- ATG5 (autophagy related 5)
- LOC102723568 (uncharacterized LOC102723568)
- LAMC2 (laminin subunit gamma 2)
- IKZF3 (IKAROS family zinc finger 3)
- PHRF1 (PHD and ring finger domains 1)
